Organism: Homo sapiens
Source: MSigDB 2026.2.Hs, GO biological process

Members (624):
ZFHX3 UCN2 BICRAL MIR548D1 SPRED3 MIR29B1 TRIM6 PAEP MIR221 PITX3 CNTF HOXA9 RIOX1 H4C5 DPF2 WNT7A SLC7A10 MIR21 KISS1R FUZ TRPC5 RGS2 TOMM70 PSMA3 RAP1GAP
BAMBI LIMD1 SHH WNT3A LDB1 ARHGEF2 ITGB3 MIR145 MIR138-1 LRP3 PSMA7 TMEM98 EPHA4 ACVRL1 CARTPT APCS CR1 WNT10B MIR181C TCTA PTPN2 DSG2 MIR130A DLX1 SIRT1
OVOL2 GDF5 MAP2 LRRC17 TNF LILRB3 DUSP18 RAPGEF2 RUFY3 SIX4 THY1 TRPM4 PRAMEF20 HES1 NELFB SEMA3G MIR140 QKI NPPC SPRY1 ZNF675 MIR302B GPS2 MIR15B PSMB8
PRAMEF19 NOG DKK1 LBH ID3 ULK2 SFRP2 MIR204 TCF15 RMP64 MARK1 BMP7 MIR205 IGDCC4 NBR1 BMP5 LGALS1 SOX3 CHADL ZFP36L1 PRAMEF6 SLC6A4 NOTCH1 SMAD7 PSMB2
PSMA2 PTHLH H4C8 ABCC8 EPHA7 TBX21 RHOB CDKL3 SKIC8 KIAA0319 MIR200B TREM2 IFNG PRAMEF9 HOOK3 SRSF6 IFNL1 PPARG FLCN TMEM131L GATA3 SOX10 ULK1 WWTR1 LILRB4
IQCB1 MIR27A SMARCA2 ANP32B MIR203A ZFP36 RC3H1 MIR98 EREG MESP1 FZD7 MIR137 YY1 HDAC5 H4C11 CBFB TRIO SIX3 H4C16 G6PD RAG2 LHX2 BICRA TGFB1 SOCS5
RUNX1 MIR27B SMAD3 HNRNPU IRF1 S100B DISP3 GPR137B GSK3B MIXL1 DLK1 ADGRV1 EGFR PRAMEF27 ABCA5 HPN BRD9 VEGFC FOXO1 PSMA6 AKIRIN1 APPBP2 MDK MECP2 FOXO3
CDKN2A RTN4R MIR125B1 HSPA9 CDK6 OVOL3 HLA-G NR1H3 NKX2-1 RORB PSMA4 GORASP1 MAG STAT5A TMEM176A MIR103A1 NKX2-5 COL5A1 DCC PSMB10 MIR18B SMARCD1 IGF1 MSX1 PTN
TENT5C RPL3L TMSB4X TSKU SIRT2 BMP4 GDPD2 KAT8 SOX4 APPL2 SOX2 ZNF800 RARA CERS2 RFLNB PTCH1 PRAMEF26 TTPA CAV3 N4BP2L2 MIR199A1 GDF11 MIR573 MIR9-1 FBXW7
TNFSF4 MYB DIXDC1 SINHCAF MIR199B TMEM176B MIR495 LRP5 IGF2 FCGR2B TNFSF18 FGF23 WNT5A JAK3 SORL1 CIB1 DAAM2 GREM1 MED1 MIR222 TBX3 OSR1 TGFB2 SPP1 WNT1
IPO7 PRAMEF13 ARHGAP4 TUNAR H4C15 HEY2 PPARA PSMB1 TBX1 HOXB8 CETP SMARCA4 SOX8 MMP9 RANBP3L MIR214 STAT1 IL1B TRIB3 ITGAV SOX6 GPR55 H4C13 HOPX MIR518B
LRP4 EDNRB REST MIR146A RBPMS2 IFNA2 ZNF750 CTDP1 SS18 BCL7B SPSB3 BCL11A BHLHE41 PAF1 MIR483 FOXE3 TMEM119 SEMA6D SUZ12 H4C2 ACVR1B SOSTDC1 STAC2 CHRD PDGFB
ADAMTS12 PRAMEF33 ATOH1 PTEN PIN1 FOXJ2 MBD1 RNF10 MIR30B LAG3 H4C14 ASXL1 USF3 MIR149 PRAMEF2 TRPV4 LDLR CAV1 PRAMEF22 RUNX1T1 LILRB1 TCF23 TRIM46 GPER1 MIR106A
TMEM64 PCM1 MIR675 ASCL2 ZBTB7B CUL2 DPYSL5 FOXA1 SDHAF2 SNAI2 NR1H2 CRIM1 IL2 POU4F2 IHH DLX2 DAB2IP PRAMEF17 TGFBR1 WEE2 CCDC85B ZBTB16 RBX1 BHLHA15 PSMB9
MIR302A PPP2CA H4C1 ZFPM1 MIR107 FBXO11 MIR202 PTGR3 TMEM53 F2 MIR19B1 SMURF1 CEACAM5 SPRED2 PRAMEF1 IDH2 PRAMEF14 RC3H2 TRIB1 ZBED6 SOCS1 MIR181B1 PPARD MIR142 IL4
B2M PSMA1 ADIPOR1 PRAMEF12 SEMA4D BMP8B SPRED1 TRAK2 ADAMTS7 MIR17 TRIB2 TSPO ESRRB H4C6 PAX6 TP53INP1 PSMA5 VASN CSRP3 NEGR1 CCL11 BMAL1 EPHB1 CRP FOXP1
CCN3 CCL3 PDCD4 TAOK3 MEIS1 PRAMEF4 MIR19A ABCA1 EFNA1 PAK1 TWIST1 CTNNB1 FOXA2 PTPN11 NFATC1 ADIPOQ DUSP10 BCL7A ENPP1 FGF9 FOXJ1 MEN1 TMEM182 RCAN1 RGS4
PRAMEF18 MAFB CTLA4 PSMB3 PTH IL6 PRMT1 FGF13 FOXO4 MIR590 NOTCH4 PRAMEF5 FERMT2 PRTG SOX11 SPRY2 LOXL3 NF1 NKX3-2 ASCL1 YWHAH S1PR3 MIR144 DNMT1 CD69
AREG FOXP3 REG3G PRAMEF25 CNTFR SMAD4 KLF13 FRS2 CITED1 GPR137 CALCA DMD SKI DYNLT1 NFE2L2 RFLNA PKP2 PCID2 TLR3 NR1D1 PRICKLE1 PTPRS KRT15 TRIM11 RGMA
SLIT1 MIR128-1 DDIT3 DRD3 IL13 ZEB1 MIR1-1 H4C3 GLI3 MSTN MEIS2 SFRP1 TLR4 INHBA BCL7C BDNF JAG1 DSP USH2A MIR100 CFL1 SHOC2 ACTB METTL14 PRAMEF15
MIR372 ZFP36L2 SMARCC1 GDF3 MT3 NOCT PRAMEF11 EIF2AK4 H4C4 ABCG1 TNFAIP6 CNTN4 DTX1 MIR486-1 MIR26A1 CLEC12A ID2 MYOCD REG3A FBN1 EP300 HEY1 BMP2 C1QC EXTL3
NFKBIA NFATC2 SEMA5A GSK3A NPHP3 PRAMEF7 INHA PTBP1 PRDM16 TWIST2 PAX4 NFATC3 ACTL6A SRA1 EFEMP1 LDLRAD4 ANKRD26 INPP5D YTHDF2 PRAME CDC73 ZC3H8 HDAC4 MIR24-1 WNT9A
ZC3H12A SUFU RB1 SOX9 HES5 CDH1 EID2B YAP1 HOXA5 CCN4 ANXA1 BCAT2 SMAD6 HDAC7 SYT4 EPHA3 EHMT1 NR5A2 MIR10A XBP1 MCF2 SMAD2 MAD2L2 MIR93 MIR320A
SLC4A2 PTK2B MYC H4C9 FSTL3 VEGFA KISS1 PF4 BBS12 PRAMEF10 HMGB1 LTF RORA H4C12 ACTL6B MIR208A PRAMEF8 HOXA7 ERFE COL5A2 E2F1 DIP2B IL17RD IFNB1 IL17D
RNF6 MIR379 CTR9 DLL1 MIR130B CALR LEO1 PSMB4 CDK5RAP2 RUNX3 MIR18A SEMA6C TBX5 DICER1 EFNB3 PRMT5 ZFPM2 CEACAM1 ANKRD2 MIR448 GDI1 RTN4 TMEM178A TSC22D1

Gene set: GOBP_NEGATIVE_REGULATION_OF_CELL_DIFFERENTIATION
negative regulation of cell differentiation
Exact source: GO:0045596
